# stereocilium tip

Organism: Canis lupus familiaris
Source: Gene Ontology annotations
Aspect: cellular component
Evidence codes: IBA biological aspect of ancestor; IEA electronic annotation

A distinct compartment at the tip of a stereocilium, distal to the site of attachment to the apical cell surface. It consists of a dense matrix bridging the barbed ends of the stereocilium actin filaments with the overlying plasma membrane, is dynamic compared to the shaft, and is required for stereocilium elongation.

Genes annotated directly: located in, IEA (9):
- PKHD1L1 (PKHD1 like 1)
- TMC2 (transmembrane channel like 2)
- TMC1 (transmembrane channel like 1)
- USH1C (USH1 protein network component harmonin)
- PDZD7 (PDZ domain containing 7)
- MORN4 (MORN repeat containing 4)
- NHERF1 (NHERF family PDZ scaffold protein 1)
- CDC14A (cell division cycle 14A)
- CEACAM16 (CEA cell adhesion molecule 16, tectorial membrane component)

Genes annotated directly: is active in, IBA | located in, IEA (5):
- MYO3A (myosin IIIA)
- WHRN (whirlin)
- STRC (stereocilin)
- ESPNL (espin like)
- MYO3B (myosin IIIB)

Identifier: GO:0032426
Parent terms: is a cellular anatomical structure; part of stereocilium
